GO term: spermine biosynthetic process
Species: Nakaseomyces glabratus CBS 138
Database: Gene Ontology annotations
Description: The chemical reactions and pathways resulting in the formation of spermine, a polybasic amine found in human sperm, in ribosomes and in some viruses and involved in nucleic acid packaging.
Identifier: GO:0006597
Synonyms: spermine anabolism; spermine biosynthesis; spermine formation; spermine synthesis
Parent terms: is a polyamine biosynthetic process; is a spermine metabolic process
Aspect: biological process
Evidence codes: IEA electronic annotation

Genes annotated directly (1):
- SPE2 (adenosylmethionine decarboxylase SPE2): acts upstream of or within, IEA
